embryonic skeletal system development
Danio rerio, FishEnrichr library Phenotype GeneRIF Predicted zscore

Set type: genes predicted for the term from their co-expression with genes already linked to it

Genes (88):
ajuba apela aurka bms1 boc caprin2 ccnd1 cdc25b cdc6 cdk2 cdt1 cnot8 ctcf ctnna1 ctnnb2 ddx27 ddx39ab dkc1 dtl dvl2 egr2b elavl1a epb41l5 epcam ephb4b
esco2 etv4 ezh2 fbl fgfr1a fzd7a fzd7b gdf3 gle1 gpc4 gspt1l hcfc1a hdac1 id1 lfng med24 med27 metap2b nanos1 ncapd2 ncaph nog2 nucleolin pak4 panx1a
pard6gb pnn pou5f3 prim1 prmt6 pwp2h rac1a racgap1 rarab rasl11b rbmx ror2 rrm2 ryk s1pr1 sae1 sall4 sass6 selenoh sfrp5 slc43a1a smad5 smarca4a smo snai1a
snu13b sox11b sp1 ssrp1a tjp3 ttk uhrf1 unga vangl2 wls wnt2 wnt3 yap1
